Gene set: periventricular nucleus, preoptic portion
Species: Homo sapiens
Database: Harmonizome dataset Allen Brain Atlas Prenatal Human Brain Tissue Gene Expression Profiles
Set type: tissue
Association: gene-tissue associations by differential expression of gene across tissues
Measurement: gene expression by microarray

High expression (1640):
OPN1MW SPATA12 HLA-DQA2 URAD LOC100131315 GPR176 RPRD2 OR4X2 ARHGEF18 TGFB1 WNT3A TAS2R39 CCND3 OR2M3 HOXC12 NLRP4 ASB11 OR5AC2 ALDOB MC4R SLC28A1 STK11IP FLJ32154 SLC37A1 OR13F1
SIAE DIRAS3 HDGFL1 LOC93622 NBDY DNAJA4 PRELP CD200 SLC25A10 C4BPA SLC25A21 DMWD PTGER3 OR10G3 ZNF571 ZCCHC18 CLIC5 MRPL20 LRRC10 ZSCAN10 TNRC6C SGSM1 PSMD10 SHISAL2A NRSN1
CEACAM7 MATN1 SACK1F PJA1 CD300C SPRY4 TOX2 NIBAN3 MAGEE1 SELPLG QPCT XAGE2 EBAG9 RASGRP1 RAMAC GALP AICDA LOC388242 LOC388882 ANKRD30BP2 AFF2 KASH5 WHR1 PCARE OPN5
CYLD C22orf42 DCDC1 SLC9A7 LINC01120 EID2B GATA5 PRSS57 ABCA12 CDHR2 TSPYL4 ST20 RAD17 PEG3 TMEM235 TRHDE LAMB3 AIG1 LYL1 HSPA5 OR13H1 LILRA3 TRIB3 CLEC4D TCL6
FAAH2 XKR6 PLPPR2 LINC00654 IFNA1 PNMA3 OR3A2 DUSP28 SFXN5 TM2D1 CFC1 PITHD1 PZP FZD6 CHRM4 DLGAP2 ASIC4 TRIM69 PTPRR AGTR1 SAMD3 MED10 RBMY1A3P P2RY11 LINC-PINT
PIGP EPHA2 SPANXN2 ONECUT2 PSD2 BOLL ERCC6L2-AS1 WDR31 FCRL1 CITED1 HOOK3 MCTP2 MAEA SMARCAL1 AMOTL2 TM4SF4 SUSD4 MAGEL2 RAPGEF6 MYBPH ONECUT1 CLRN3 MYH4 USP27X MAGEB16
KCNQ4 FUT3 DDC SEC14L4 ZNF876P OVCH2 TMPRSS15 POU2AF1 NMS PREPL ISCU RTP1 GNAS TTC4 FAM120AOS PRSS47P COX18 MIR7-3HG GSTM3 POU2F3 SPANXN3 CHRNA9 BLCAP TERF2IP SCG2
DDIT3 INSM2 SRSF8 WDR5 OR8U9 FASTKD5 SSH3 DGAT2L6 MPP4 NLK SEC16B MFF LINC02901 SAG FAM3B TCEAL7 TCEAL6 CCNDBP1 PLSCR5 SLC3A1 EIF4E ZNF324B TMEM89 ZMYND11 MAGEF1
NPHS1 HSFY1 NOVA1 NDN SCAPER HDC SETX LOXHD1 SAMD11 TCF21 VSTM5 SPSB2 PTPRN2 GNRH1 CYB561 FAM226A MAGEH1 GPX2 ANKRD20A12P TCEAL3 MAPKAPK5-AS1 EHBP1 CT45A1 ZCCHC17 RD3
EMC7 CARMIL3 MPHOSPH6 FBXO3 B3GNT1 LONRF3 RNASE2CP SLC18A1 RUNDC3B ADCYAP1 MAP2K4 PGAP4 PABPC1L2B L3MBTL1 LCE3D JAG1 SBDS LOC729722 ODAD4 HHEX DCTN1-AS1 GREB1 SLC12A6 SIX6 SPMIP10
IFNGR2 LOC100129478 SCCPDH ATP6V1D HSPA1A CARINH SPDYE5 IGSF5 PLCD4 TCN2 PMFBP1 GCNT3 LIN28B HLA-DQA1 TRPC5OS PLEKHN1 IGSF1 CHIA RAB27B FOCAD C1orf52 MORF4L1 RAB9B RIIAD1 GNAT1
POTED SOX10 LYRM9 TSBP1 SCFD1 CDKN1C DEUP1 TDRD12 EGR1 HTR2C PTGER4 LOC414300 PRLR PHOSPHO1 HMX2 B3GNT7 TUBGCP4 CSTF3 PRKAR1A HPCAL4 PNLIPRP2 REV3L SIK3 COX17 LVRN
RAB40B ABCD1 PODNL1 ALDH5A1 MOAP1 FAM133A BEX2 SAFB2 GSPT2 PPP1R3E FAM216A RGS9 UQCC1 C2orf15 THEM4 RTL5 CNTNAP4 HLA-DOA RPS6KA2 MSMB C5orf52 FGG CLDN3 CT45A6 FGF7
SLC44A3 SPACA7 DUSP22 SCX ATP5MG PTS DHRS2 KLB PYHIN1 VDR VAT1L MCFD2 BTBD9 P4HTM MAOA MAP2K1 AFAP1-AS1 SPDYE1 TMSB4Y LRRC55 ST6GALNAC1 SOCS7 DDX24 LOC649294 LRRC37A3
SLC22A15 NSMCE3 GNG8 LOC728392 UNC80 ATP4B ZNF749 ZNF735 USP51 ABLIM2 PABPC1L2A SCN3B LOC100130691 MAPRE3 SMARCA1 PRKAR2A CCDC30 CGA MOCS3 KLHDC8B TRIM66 TSPEAR-AS2 SERPINB8 OR8D2 VPS35
HLCS SCOC MYH7 GCH1 PIAS3 GPR6 GET1 PAGE5 ATP7A BRPF3 GPA33 OSMR TMEM42 SLC46A2 ALPP SPATA6L DOCK8 ZNRF4 COX19 STAB2 ZIC4 ANKRD6 SNHG12 GPRASP1 P4HA2
CCDC40 KCNA3 RERG FRMPD1 JKAMP OC90 TMEM130 DNAI3 PSMD5 LAIR2 PNLDC1 TMEM17 OAS2 GGT7 FNDC9 TMEM196 LHX8 ENGASE PGRMC1 KLRK1 SCN3A THRSP GNB5 RBKS ZNF485
FAM47E SLC9D1 GOLGA1 NFE2L1 LOC150519 BTBD3 PTPRH NOP56 HPCAL1 MARCHF1 AEN PRDM12 MAOB DENND1C PROKR2 MRFAP1L1 BAIAP3 GRAMD4 PPP3CB DHDH CITED4 TPST1 NOLC1 PCSK1 KCTD14
SERPINE1 GOLGA6L2 TMX4 RASL11A FAR2 ANO1 RET SPATA7 TEX14 CPA4 FGD2 RALYL DLL4 MFN2 SH3BGRL2 PGR OXT C10orf67 SLC51A FBXL13 SNTB1 POLH C12orf76 ETV1 COQ5
NLRP3 CENPVL1 GHRH NUDT16L2P GABRG1 SCN9A ANKRD20A8P KCNA5 PTGDR DNER LILRA4 AKIRIN1 SYCE1L GGNBP2 RRAD CAMK2B ERICH3 ATP6V1G2 DRICH1 RAB3GAP1 MATN1-AS1 FANK1 MAGED4B ELF4 SLC5A12
DDX25 GRM6 STARD7-AS1 ZIC1 PRKRA MAJIN LOC253842 NKIRAS1 OSBPL7 KRT24 PACRG CHGB RADX BTBD16 TUFT1 RAB11FIP1 BABAM2 EMC3 SRPRA SCGN FGF7P3 ELMO3 LRRC47 YWHAQ SERHL
PTBP3 CPEB1 TUSC3 RFTN1 TPTE2P6 IDH3A TP53BP1 ZCCHC4 IDNK CETN2 ANO2 ATXN3 MYH1 RABGGTB TMTC1 KNDC1 SERPINF1 BCL2A1 PSPC1 CAMKMT SFTA3 HEBP1 EMB NME7 RIMS1
CAMK1G SIDT1 AGBL3 ONECUT3 FABP6 DPPA3P2 ANXA8 LOC100130171 UNCX NAP1L2 AHI1 IVL RAB11FIP2 MTHFS HSP90AB1 LIPC CDRT4 SLC9A4 SLC22A17 PRAME RGS1 TSR2 PAGE2 COPB2 C20orf202
EFNA5 GPHN LINC00926 STAT5A GALNT11 GRB10 MAP6 ADSS1 ASH1L-AS1 PIGF CCDC140 RGS2 KLHDC9 TRH ZNF540 SESN1 SLAMF1 GAGE6 PRUNE1 COMMD9 OCIAD1 CYP4V2 RPH3A YIPF1 RIOK1
PRSS2 SLC22A4 RFPL1 WNT4 TUBE1 PAPPA POFUT1 FAM223A C6orf52 PAQR5 ADAMTSL2 TRIT1 ABCC1 PPCS CNTN5 NISCH ADGRD2 STEAP1B PDHB CACNA2D2 FLJ45079 SNHG8 ENPP2 BMP8A AUH
PJA2 AFAP1L2 GDAP1 PLEKHO2 SH3YL1 BEST1 MCF2L2 CHST7 DRD5 TTC19 FKBP11 PIGC ZNF75D LOC729409 TBX10 SCPEP1 OSBPL9 UPRT VPS33B SBDSP1 GGT1 ARL6IP5 RTN4 SULT1A1 RIT2
CKMT2 LOC441268 APMAP NDUFC2 STRN3 SPTLC1 ZCCHC12 DNAAF4 SALL2 LOC100128164 VDAC3 LYST FGF14 FABP12 KRT18 ZIM2 MORN4 ACTR8 RTL1 IFT70B CA11 SPATA1 NUPR2 SIGLEC9 RIMS2
CHST8 AOC3 TMED6 OASL BMS1 NAP1L5 HLA-DQB1 C16orf82 PDCD1 FGF1 PEG10 UGT2B28 GUCY2F PRRT2 CGN HS6ST3 UGCG FZD5 SLIT1 CCDC125 NMUR1 ATP6V1H FBXL22 PSMD14 GOPC
IL5RA TBC1D9B CLSTN1 DNAJB9 MKRN1 TBCA DPEP3 SLC7A3 RNF128 BNIPL CHRNA3 DHRS12 LOC283861 ANKRD30BL CHIC2 HSD17B4 HLA-DQB2 STIM1 C1QTNF12 SV2B C22orf23 KIF17 ARHGEF12 LOC375196 HEXD
ST8SIA3 HRK ATP6V1B2 FUBP3 MORF4 AQP11 LIPI RIPPLY3 AGBL4 MSX2P1 GALR1 LOC400750 MRFAP1 PRM1 ZNF25 DENND6A SLC2A3 ARC TMEM232 LILRB3 MBP KLHL4 MEI1 VWA5A EIF4A2
MISO1 AMPD3 VAX1 LOC100289350 LILRB2 OR13A1 ERCC4 LINC01191 PTH ZMYND12 SGSH CTHRC1 BEX5 KRTAP5-AS1 SFT2D1 LOC387820 NPS GABRA3 ZDHHC19 FGF7P6 SULT1A2 NDUFS3 RGMA CUL2 LDHD
SLC4A1AP LINC00852 KRT18P65 PRCD FAM227B ASAH1 PIK3CD JAZF1 ITM2C CRACDL MYADML2 LEP OAT CERKL NGB DEFB130A CAMTA2 CTNNA3 NECAP1 GARRE1 GSTA4 EAPP CD3G ESR1 SDCBP2
ATP6AP1 YY1AP1 MRPS33 KCNQ1DN CELF6 LOC100128174 STAMBPL1 FSTL4 RAB1A PCOLCE ZNF436 NAP1L3 CIBAR2 CACNA2D4 GNA14 SUSD5 CFDP1 NPY2R PITRM1 SUCLA2 ARHGAP8 CACYBP NPHP1 KLHL6 GPR143
SULT1A4 SLC16A12 LOC494141 CNBD2 NRG2 ILDR2 MRPL57 TRIM68 GLOD4 FCMR ARHGEF17 ZNF669 HPRT1 ZCWPW2 LOC100126784 PPARA ROPN1B NDUFC1 CMIP NDUFB2-AS1 KRT18P55 EMC1 CBLN4 TSPYL6 CMAS
FUT2 FH SEC11C ETS2 LOC100132147 EPRS1 MEOX1 VAPA GABARAPL2 CCDC43 TBC1D9 PGAM2 SURF6 VCPKMT TMX2 HERC4 TMEM63C SERPINB9 ZNF326 IQCK KHDC3L NMBR UBFD1 RUFY4 NT5C3A
LOC442113 CFAP45 BICD2 NPTX2 SNU13 FGF20 CCDC90B EPS15 RAPGEF4 NEU4 PRORSD1P RTN1 ARMC8 CASR FSIP1 TBC1D24 RRAGA ADARB2 CCT5 NEMF TRAK2 SYDE2 LHX1 CCDC117 FLYWCH2
ECE1 APOB DYNC1LI2 RWDD2A YIPF7 BCAS2 NMB CFAP210 EFHC1 SAMD5 CD5 GAGE12J CDKL4 PDE7B TMEM164 FBXW2 PLCB4 SLC7A4 LOC642943 FAM13B DUSP26 PGBD3 RRAGB KSR2 SLC25A21-AS1
SLC9A5 CFAP58 COPG1 BSPH1 PCBD1 SLC24A4 TMEM190 DCANP1 TSNAXIP1 SIMC1 ITFG1 AGMAT SARAF HNRNPH2 EPB41L1 SEC61G CCND1 SLC25A14 ATP6AP2 GCNT4 ARHGAP28 RSPH3 ZNF767P MS4A7 CTSA
DLX1 VKORC1L1 PKIB TTPAL CADM1 TMEM114 ABRAXAS2 MMRN1 HEATR3 FHAD1 SLC27A2 PTPRB PIERCE1 GHITM PEBP4 NEK8 COPS5 USP12 NME9 CNP NSF SHD NXNL1 CYB5D2 PRSS3
GLS2 OTP GATA4 PRSS3P2 GALNT16 CTNNB1 ZNF114 COPS4 ERC1 LMBRD1 AKT1S1 FAM24B CCDC181 PLA2G1B SH2B3 BOD1 TSPYL2 FNTA ACOT4 MX1 NDUFB4 SUGT1 FAM219A QRFPR ANKRD13A
VAT1 TMEM14A CCDC85A IQCE TSGA10IP PDE6H DZIP3 CAPSL GAD1 LIN7C IMPA1 TPRXL MLNR LINC01002 POR KLK13 SH3GLB1 PAM ABCB1 FGF19 PFKP PPP1R3D AADAT BRINP3 LINC00588
TCAF1 MROH8 LRRC69 EFNB3 PRKACB LINC00307 PCYOX1 HCRTR1 CFAP70 BEX4 PPP1R2 SHFL SNX16 ANKRD22 MED8 CCNF FGF13 CFAP52 PDYN ZMIZ1 FRK FAM218A ELAC1 CIMAP1C CYP27A1
TRAF3IP3 LINGO2 NDUFB8 ANKRD36BP1 STAR ADIPOR1 JRKL CCDC191 COX8A CFAP74 TMEM128 TNP2 POU6F2 CAMP CPXM2 TEX46 AVEN GGPS1 CFAP44 OR9G4 ASH2L KIF3A MAGI3 STK26 DUSP6
DBT DRC9 CNBD1 UGT2B7 SLC27A5 LRRC31 DNHD1 DACH2 LINC00623 S100A6 UBQLN2 SRY OR3A1 COX7B2 CDK11A RC3H2 PINK1 GPR183 PRSS1 PERP OTUD5 RTL9 ZNF713 TACC2 LINC01260
ISOC1 C5AR1 WNK3 ZIC5 SERINC3 FBXO40 CALCR B9D1 KCNB1 BTN2A3P C17orf75 SOCS5 COQ8A SND1 RIMS3 SPATA20 AK7 POC5 PCCA TOGARAM2 STMND1 LOC100131471 CASD1 NTN5 LRFN5
FBXW10B SPOCK2 SLC25A32 PSPH WDR27 GARS1 MAGED1 SYT12 INTS4P1 PRH1 KLHL42 CAPRIN2 CALB2 C1QL1 EIF4G3 CPO ANKRD36B PACSIN1 CHADL CALB1 DNAJC8 NEK11 MGST2 PLD3 TRO
CELF4 NDUFS4 PBX4 MINAR2 ECPAS NEBL PSMA3-AS1 TARS3 MOV10L1 ITSN2 FBXO7 LOC100289230 CFAP61 UBE2B S1PR2 SETD9 GRK4 P2RX3 CKMT1B CEP120 GPBP1L1 PCSK2 TCEAL5 GUCY1B1 MCF2L
TSPAN7 DRC1 SOSTDC1 RFK RXYLT1 DTD1 TAPT1-AS1 ANKRD20A11P LOC100129361 PELI3 LIG4 HLA-DMB TCEAL4 TPTE2P1 SCG5 HSPD1 RNASEL AKIP1 MYLK4 ATP1B1 SYTL1 RBPMS2 DYDC1 CDC26 DIO3OS
LEPR SLC25A13 C11orf97 VWC2L SLC35E3 ANKRD20A3P ZFAND2A GDF1 HABP4 AKAP19 CACNA2D1 NUCLEOLIN RETREG1 TFAP2E PPARGC1B BRDT GDF11 ASB3 FAM167A TRIM40 FOXL2 LOC653513 ZNF883 ABHD14A HSPA1B
PPP3R1 FER1L5 ABAT BORCS7 C17orf67 IFT22 LMTK1 ANKRD55 TSPAN19 AMHR2 TPPP2 ATP6V1A TBC1D22A ARL15 C1orf53 OAZ3 TPTE CA13 ATP10A SPATA17 N4BP3 RAPGEFL1 FECH ZNG1F SHROOM2
KCTD3 RGS5 HACD3 SPATA31F3 FAM43B SPATS1 RUBCNL LOC648987 BIK ATG9B BAG1 DKK4 SYT17 C8orf44 GIMAP4 FAM81B TLE6 PCLO NIM1K FBXO47 PM20D2 METTL15 JHY SNX9 SPAG4
PNPLA8 LOC100131170 GCC2 RNF212 TAOK3 SIX3 CLCN7 PDHX ADGRE3 IFI44L CERT1 TPPP3 FBXO16 RASEF WDR11 DZIP1 CMYA5 RHOT1 FAM177A1 LONRF2 SERPINB1 CARF IL13RA2 DNAJC7 GLMN
CD8B BFSP1 SRSF6 NLGN3 APOL5 ROPN1 APPL1 LOC645769 GGH LINC00515 RSRC1 LORICRIN DPYS PKIA MRPL34 SPATA4 AMIGO3 SMIM12 SPAG17 HAGHL DNAJC25 SLC24A3 SEZ6L2 FOLR1 TUBB2A
OPRK1 FEZF1 RABGAP1L ZIC2 ST8SIA2 POFUT2 SAP18 RILP SIGLEC5 LOC642441 BBS4 UBE2Z DISP1 IFT27 NDST4 TRAM1L1 GPR68 OTX2 ANKRD54 GAP43 PLXNC1 PTPRN TATDN3 SLC2A13 IQSEC3P3
GOT2 MPP2 TESC LINC00608 MICAL3 FNDC3A CLCN1 SCTR CDK17 ITGBL1 PARK7 FRRS1L SLC25A36 PEPD CFAP91 LINC00886 ERMAP LRAT IQUB CTSL BOK HENMT1 SLC22A5 HTR1E SERPINA5
GIPC2 CHRNA6 FAM185A LYPLAL1 NBR1 TCP11L2 UTS2B GCK DMRTC2 CLCN5 SNAP91 ARHGAP36 CDK11B TRIM44 CTAGE15 CISD1 GMEB2 UBE2E3 ZNF521 ECHS1 ZNF875 ISL1 PHYHIPL KRT86 TAB3
ZNG1A DAGLA CFAP36 UNC13C ELAPOR2 LOC100287525 HMGB4 FAM229B FCGR1A COLGALT1 SVOPL NLGN4X FBXO21 DND1P1 TTC13 SLC26A11 NOX1 GCHFR MAGED2 CEP126 SPAG6 RFPL3 DNAJA2 AFF4 PRSS21
NQO1 STXBP5L AOAH ADAMTS17 ABHD12B DDRGK1 RHOBTB2 UEVLD LOC344382 L1TD1 EDN3 FAM43A CXXC4 MRNIP CD274 PGBD5 PTPRO DCK ENTPD6 SEPTIN7 IFT57 MYH6 POPDC1 ACYP1 SPMIP5
CD6 ELAVL4 SLC4A3 KATNAL2 AARS1 ARMCX3 SIM1 ARHGAP6 NAA20 ITGA4 PSMA5 LY6G5B ASIC1 TPK1 ACCSL LOC440934 TRAF3 NDUFA12 WSCD2 DNAJC25-GNG10 GBE1 GDPD1 ADSS2 DELEC1 RSPH1
ACAD9 TMEM242 DLEC1 HSPA12B CIMIP1 RGS11 ANKRD17 TRMT10A FAM86B1 C10orf105 AFAP1 FLG2 CPT1C LRRC30 ARL4A GPR62 BAIAP2L2 SYNDIG1L GNGT1 ATP5MC3 LOC100128239 PNMA8A FUT1 CFAP57 TGOLN2
ACTA2 ZNF251 XPA ST3GAL5 LGALS14 SLC15A3 TSC22D3 CYP2A6 SYT14 TBCCD1 ZFAND3 FOS CEP41 GPR19 PROCA1 CCDC74A PRR29 ITM2A MLYCD ZNF354C STK33 GAL IL1B MELTF NCBP3
PCDH20 PHF14 PFN2 SNHG20 SLMAP DRC11 LRRC26 NR0B1 NPFF NSFL1C POU2AF2 LY6K NUDT9 PBDC1 TIAM1 ZDHHC17 TRMT112 LINC00310 SDK2 SNX14 SPINK2 SFTPD PASD1 CDH19 ACTR10
ATP2A3 PNMA1 RASGRF1 TSPYL1 SPARCL1 LOC100130700 TMC5 UBXN4 MTUS1 NAALADL1 EHD3 CDC42SE2 DBP DYNLT3 CBLN2 DPY19L2P3 LOC644852 AASDHPPT CDH5 NPFFR2 HSPC081 PAGE2B MINDY3 MEIG1 DHH
TMEM266 PMM1 CARD6 SNCG C5orf47 IGIP MANBA CEP19 SPATA31C1 FAM241B RANBP3L FBLN7 AMZ1 GPR149 GSE1 SPX BLOC1S2 DNAJB4 AP2A2 AMPH LCE1B KRTAP3-2 ASS1 GPR137C KCNIP4
ERAS AGBL5 NHERF4 BAMBI SDSL NEURL1 DAAM1 SMIM10L2A CBX8 SLC60A1 SEC23IP CLLU1-AS1 SRPK3 ANKRD10 SERPINB9P1 ERC2 SENP8 FKRP EPSTI1 MYL7 U2AF1L4 FRMD7 SUCLG1 APRG1 VSTM1
NRP1 RGS13 SMKR1 PTPRA SPDYA FYTTD1 PCDHB17P EIF2B5 PEX2 IFITM10 POPDC3 GABRB1 DENND4B RGS4 EYA4
